# diaphyseal medullary stenosis with malignant fibrous histiocytoma

Organism: Rattus norvegicus
Source: Alliance of Genome Resources disease annotations
Evidence codes: IEA electronic annotation

An osteochondrodysplasia that is characterized by pathologic fractures due to abnormal cortical growth and diaphyseal medullary stenosis and that has material basis in heterozygous mutation in the MTAP gene on chromosome 9p21.

Associated genes (1):
- Mtap (methylthioadenosine phosphorylase): implicated via orthology, IEA based on MTAP (Hsa)

Identifier: DOID:0080664
Synonyms: BDMF; bone dysplasia-medullary fibrosarcoma syndrome; bone dysplasia with malignant fibrous histiocytoma; bone dysplasia with medullary fibrosarcoma; diaphyseal medullary stenosis-bone malignancy syndrome; diaphyseal medullary stenosis-malignant fibrous histiocytoma syndrome
Parent terms: is a autosomal dominant disease; is a limb-girdle muscular dystrophy; is a osteochondrodysplasia; is a fibrous histiocytoma; is a Hereditary Neoplastic Syndromes
